Organism: Homo sapiens
Source: Enrichr library PFOCR Pathways 2023
Set type: genes read from a pathway figure of a published paper
Resource: https://pfocr.wikipathways.org/

Genes (10):
- PDK1 (pyruvate dehydrogenase kinase 1)
- MTOR (mechanistic target of rapamycin kinase)
- RHEB (Ras homolog, mTORC1 binding)
- RICTOR (RPTOR independent companion of MTOR complex 2)
- DEPTOR (DEP domain containing MTOR interacting protein)
- MLST8 (MTOR associated protein MLST8)
- PTEN (phosphatase and tensin homolog)
- EGFR (epidermal growth factor receptor)
- TSC1 (TSC complex subunit 1)
- TSC2 (TSC complex subunit 2)

Gene list: PMC4107712 F1
Study: PMC4107712
